ELK4 (Homo sapiens): relations recorded in curated interaction databases

ELK4 interacts with ACADVL (IntAct/BioGRID) [PMID 31980649]; ACAP2 (IntAct/BioGRID) [PMID 31980649]; ACTB (IntAct/BioGRID) [PMID 31980649]; ACTBL2 (IntAct/BioGRID) [PMID 31980649]; ACTG1 (IntAct/BioGRID) [PMID 31980649]; AKAP12 (IntAct/BioGRID) [PMID 31980649]; AKT1 (BIND) [PMID 9130707]; BCLAF1 (IntAct/BioGRID) [PMID 31980649]; BRCA1 (BioGRID) [PMID 11313879]; CAPZA1 (IntAct/BioGRID) [PMID 31980649]; CAPZB (IntAct/BioGRID) [PMID 31980649]; CCL3 (IntAct) [PMID 33179750]; CLNS1A (IntAct/BioGRID) [PMID 31980649]; CORO1C (IntAct/BioGRID) [PMID 31980649]; CRIP1 (BIND) [PMID 9130707]; CUL4A (BioGRID) [PMID 30945288]; DLGAP5 (BIND) [PMID 9130707]; DOK4 (BioGRID) [PMID 28275114]; ELAVL1 (BioGRID) [PMID 19322201]; ELK1 (HPRD) [PMID 7540136]; ELK3 (HPRD) [PMID 7540136]; ERH (IntAct/BioGRID) [PMID 31980649]; ERO1A (BIND) [PMID 9130707]; FOS (BIND/HPRD) [PMID 7540136, 9130707]; FOXN3 (BIND) [PMID 9130707].
ELK4 interacts with GRPEL1 (IntAct/BioGRID) [PMID 35140242]; H2AC11 (IntAct/BioGRID) [PMID 31980649]; H2AC12 (IntAct/BioGRID) [PMID 31980649]; H2AC13 (IntAct/BioGRID) [PMID 31980649]; H2AC14 (IntAct/BioGRID) [PMID 31980649]; H2AC15 (IntAct/BioGRID) [PMID 31980649]; H2AC16 (IntAct/BioGRID) [PMID 31980649]; H2AC17 (IntAct/BioGRID) [PMID 31980649]; H2AC18 (IntAct/BioGRID) [PMID 31980649]; H2AC19 (IntAct/BioGRID) [PMID 31980649]; H2AC20 (IntAct/BioGRID) [PMID 31980649]; H2AC25 (IntAct/BioGRID) [PMID 31980649]; H2AC4 (IntAct/BioGRID) [PMID 31980649]; H2AC6 (IntAct/BioGRID) [PMID 31980649]; H2AC7 (IntAct/BioGRID) [PMID 31980649]; H2AC8 (IntAct/BioGRID) [PMID 31980649]; H2AJ (IntAct/BioGRID) [PMID 31980649]; H2BC1 (IntAct/BioGRID) [PMID 31980649]; H2BC10 (IntAct) [PMID 31980649]; H2BC12 (IntAct/BioGRID) [PMID 31980649]; H2BC12L (IntAct/BioGRID) [PMID 31980649]; H2BC13 (IntAct/BioGRID) [PMID 31980649]; H2BC14 (IntAct/BioGRID) [PMID 31980649]; H2BC15 (IntAct/BioGRID) [PMID 31980649]; H2BC18 (IntAct/BioGRID) [PMID 31980649].
ELK4 interacts with H2BC4 (IntAct) [PMID 31980649]; H2BC5 (IntAct/BioGRID) [PMID 31980649]; H2BC6 (IntAct) [PMID 31980649]; H2BC7 (IntAct) [PMID 31980649]; H2BC8 (IntAct) [PMID 31980649]; H2BC9 (IntAct/BioGRID) [PMID 31980649]; H3-3A (IntAct/BioGRID) [PMID 31980649]; H3-3B (IntAct/BioGRID) [PMID 31980649]; H3-4 (IntAct/BioGRID) [PMID 31980649]; H3-5 (IntAct/BioGRID) [PMID 31980649]; H3C1 (IntAct/BioGRID) [PMID 31980649]; H3C10 (IntAct/BioGRID) [PMID 31980649]; H3C11 (IntAct/BioGRID) [PMID 31980649]; H3C12 (IntAct/BioGRID) [PMID 31980649]; H3C13 (IntAct/BioGRID) [PMID 31980649]; H3C14 (IntAct/BioGRID) [PMID 31980649]; H3C15 (IntAct/BioGRID) [PMID 31980649]; H3C2 (IntAct/BioGRID) [PMID 31980649]; H3C3 (IntAct/BioGRID) [PMID 31980649]; H3C4 (IntAct/BioGRID) [PMID 31980649]; H3C6 (IntAct/BioGRID) [PMID 31980649]; H3C7 (IntAct/BioGRID) [PMID 31980649]; H3C8 (IntAct/BioGRID) [PMID 31980649]; H4C1 (IntAct/BioGRID) [PMID 31980649]; H4C11 (IntAct/BioGRID) [PMID 31980649].
ELK4 interacts with H4C12 (IntAct/BioGRID) [PMID 31980649]; H4C13 (IntAct/BioGRID) [PMID 31980649]; H4C14 (IntAct/BioGRID) [PMID 31980649]; H4C15 (IntAct/BioGRID) [PMID 31980649]; H4C16 (IntAct/BioGRID) [PMID 31980649]; H4C2 (IntAct/BioGRID) [PMID 31980649]; H4C3 (IntAct/BioGRID) [PMID 31980649]; H4C4 (IntAct/BioGRID) [PMID 31980649]; H4C5 (IntAct/BioGRID) [PMID 31980649]; H4C6 (IntAct/BioGRID) [PMID 31980649]; H4C8 (IntAct/BioGRID) [PMID 31980649]; H4C9 (IntAct/BioGRID) [PMID 31980649]; HIF1A (BIND) [PMID 9130707]; HNRNPL (BioGRID) [PMID 28611215]; HNRNPUL1 (IntAct/BioGRID) [PMID 35140242]; HSPB1 (IntAct/BioGRID) [PMID 31980649]; ID1 (HPRD) [PMID 10022839, 11058077]; ID2 (HPRD) [PMID 10022839, 11134340]; ID3 (HPRD) [PMID 10022839]; IL18 (IntAct) [PMID 33179750]; IL23A (IntAct) [PMID 33179750]; IL36A (IntAct) [PMID 33179750]; ITGA3 (IntAct/BioGRID) [PMID 31980649]; IVNS1ABP (IntAct/BioGRID) [PMID 31980649]; KIF11 (IntAct/BioGRID) [PMID 31980649].
ELK4 interacts with LARP1 (IntAct/BioGRID) [PMID 31980649]; LIMA1 (IntAct/BioGRID) [PMID 31980649]; LTB4R2 (BIND) [PMID 9130707]; LUC7L3 (IntAct/BioGRID) [PMID 31980649]; MAPK1 (BioGRID) [PMID 9130707]; MAPK11 (BIND/HPRD) [PMID 9235954]; MAPK14 (BIND) [PMID 9130707, 9235954]; MAPK3 (BIND/BioGRID) [PMID 9020136, 9130707]; MAPK7 (HPRD) [PMID 10473620]; MAPK8 (BIND/BioGRID) [PMID 9020136]; MMP14 (BIND) [PMID 9130707]; MRPL16 (IntAct/BioGRID) [PMID 31980649]; MRPL4 (IntAct/BioGRID) [PMID 31980649]; MTMR14 (IntAct/BioGRID) [PMID 31980649]; MYCBP (IntAct/BioGRID) [PMID 31980649]; MYO1C (IntAct/BioGRID) [PMID 31980649]; OTUD4 (IntAct/BioGRID) [PMID 31980649]; PABPC4 (IntAct/BioGRID) [PMID 31980649]; PELI2 (BIND) [PMID 9130707]; PNP (BIND) [PMID 9130707]; PPBP (IntAct) [PMID 33179750]; PPM1B (IntAct/BioGRID) [PMID 31980649]; PPP1R13B (BIND) [PMID 9130707]; PRMT5 (IntAct/BioGRID) [PMID 31980649]; PRPF31 (IntAct/BioGRID) [PMID 31980649].
ELK4 interacts with PRPS1 (IntAct/BioGRID) [PMID 31980649]; PRPS2 (IntAct/BioGRID) [PMID 31980649]; PRPSAP1 (IntAct/BioGRID) [PMID 31980649]; PRPSAP2 (IntAct/BioGRID) [PMID 31980649]; RIOK1 (IntAct/BioGRID) [PMID 31980649]; ROCK1 (IntAct/BioGRID) [PMID 31980649]; SERPINA1 (BIND) [PMID 9130707]; SERPINH1 (IntAct/BioGRID) [PMID 31980649]; SIPA1L1 (BIND) [PMID 9130707]; SIRT7 (IntAct/DIP/BioGRID) [PMID 22722849, 28655758]; SNRPD1 (IntAct/BioGRID) [PMID 31980649]; SNRPD2 (IntAct/BioGRID) [PMID 31980649]; SRF (BIND/IntAct/DIP/BioGRID/HPRD) [PMID 7540136, 7854423, 9271374, 11406578, 11846562]; SRSF7 (IntAct/BioGRID) [PMID 31980649]; TAF10 (BIND) [PMID 9020136]; TCF25 (IntAct/BioGRID) [PMID 31980649]; TEDC1 (BIND) [PMID 9130707]; THRAP3 (IntAct/BioGRID) [PMID 31980649]; TNFSF4 (IntAct) [PMID 33179750]; TRA2B (IntAct/BioGRID) [PMID 31980649]; TRAF3 (BIND) [PMID 9130707]; TRIM25 (BioGRID) [PMID 29117863]; WDHD1 (BIND) [PMID 9130707]; WDR77 (IntAct/BioGRID) [PMID 31980649]; YBX3 (IntAct/BioGRID) [PMID 31980649].
ELK4 interacts with ZNF219 (BIND) [PMID 9130707].
ELK4 is in a complex with ELK1 (CORUM) [PMID 7540136, 9010223]; FLI1 (CORUM) [PMID 9010223]; SRF (CORUM) [PMID 7540136, 9010223].